# SG in posterior frontal cortex (motor cortex)

Organism: Homo sapiens
Source: Harmonizome dataset Allen Brain Atlas Prenatal Human Brain Tissue Gene Expression Profiles
Set type: tissue
Association: gene-tissue associations by differential expression of gene across tissues
Measurement: gene expression by microarray

High expression (1640):
RRS1, MRPS5, THOC1, NOP56P2, GRHL3, PIAS2, FCER1A, ZNF791, MARCHF6, ZNF621, JPH2, RICTOR, CACNB4, SREK1IP1, SLC30A7, FBXO25, LOC100288367, WWP1, MIAT, HLTF, LOC728470, ERCC6L2, SVBP, LUC7L3, CCDC152,
CRYZL1, LEAP2, HTRA4, SCGB1D1, LOC401052, DOP1A, WASL, LINC00597, GOLGA2P3Y, ATAD2B, ANKRA2, KRT80, TOR1AIP2, KCNJ3, PAXBP1, ZNF480, A4GALT, KHDC4, MSANTD4, LOC220729, UTP23, CCDC59, ZBTB33, HERC2P4, TSLIG2,
COG6, KLRG1, MTF2, ERBB4, RELN, LRCH2, ZNF583, LOC642929, PRP4K, STK4, ZNF136, SERTAD2, ZCCHC10, ZNF71, IL2RG, SCGB1D2, GTPBP8, ZFC3H1, KIN, LRRFIP1, ASAH2, ZNF343, C18ORF21, FRYL, HERPUD1,
LNPEP, H3Y1, FRS2, TAF4, AIM2, WDR45B, FAM20B, CYP3A5, TAS2R19, XAGE3, GGT6, NHLRC3, AP5M1, CDKN2AIP, GLMN, AFF4, CAB39, GCNT2, GOLGA6L9, BRD10, KIAA1328, TRAPPC13, IER3IP1, DOCK11, ZNF484,
USP33, ELK4, ZNRF2P1, SRP72, CCNK, GPALPP1, CBR4, PUM2, PI4KAP2, LARP4, FITM2, TTC14, ZC3H11A, KLF3-AS1, EBLN2, AKAP9, SKIC3, TTN, FNBP1L, CCSER1, RFX7, RBM25, ATP5PF, NOL10, ZNF766,
REDIC1, GON4L, LOC727820, PHF6, FBXO11, KIDINS220, CSAD, S100Z, LOC100129917, CREB1, EPG5, ZFP37, ATP6V1G1, CYP3A7, ZNF100, SPRED2, MTMR8, MDM4, LOC114224, MSH4, CPAP, RYR1, OR10AD1, NAA25, CWC27,
BMS1, CSPP1, RNF180, TMEM245, ARRDC4, GOLGA6L5P, UBR5, GNPDA2, PXK, RALBP1, PCM1, LINC01249, SIPA1L2, ATP8B2, LOC389765, SETSIP, INTS6, DTX2, PRH1, NR2E3, GOLGA8J, TFAM, CGB2, SYF2, AGGF1,
CBLL1, YTHDC1, GPR137C, HHATL, RESF1, ELF2, XRN1, SNRNP48, GOPC, RALGAPA1, ZNF256, VPS29, RASA2, KDM5A, TRAK2, IBTK, APAF1, DIS3L2, ASAP1-IT1, TIA1, FER1L5, GADD45A, KMT2A, WSB1, C5orf24,
PET100, MYO1B, USP47, PAPOLA, DOCK7, ZKSCAN8P1, NAA16, RO60, TRIM52, ZNF530, FASTKD1, ST6GALNAC3, LOC645769, NKAPD1, ZNF718, PURG, ANKIB1, TPRKB, MTSS1, EPC1, TAOK1, CWC15, PCDHA13, ZNF407, SAA1,
AZI2, WDR36, SP3, CLRN3, CCDC174, DEPDC4, DDX6, CAMSAP1, CEP20, PRRC2C, CHD6, SLAIN2, OBI1, GMEB2, FABP1, SMA4, PIK3CA, CCDC154, NAA35, OGA, CLCN6, RUFY3, PSIP1, SMN2, SMG1P1,
SLU7, SNRPF, OFD1, ZNF420, PLSCR4, DCAF13P3, TRIM33, CDK19, BTN2A1, LOC283701, BRWD1, ZC3H8, CHD2, PXDNL, NFAT5, KLF17P1, NIPBL, M6PR, SPTY2D1, SIRT1, DMXL2, ZBTB2, USP13, CNOT7, MAP3K2,
PCDHGB7, ASH1L, SETP10, ZNF644, ARL4C, RMP64, KMT2E, ARB2A, ZBTB43, CTAGE6, ANKRD49, CUTALP, ZNF254, AKAP11, INIP, CHD9, LOC727799, GAB2, XAGE2, IL10RA, ZNF626, LOC100131360, SCRT1, CGGBP1, PPM1A,
PDZRN3, OR1D4, FBXW11, ZNF502, RNF19A, TBCEL, PLCXD2, ANKRD31, ZNF493, TPBG, CCSER2, AMIGO2, KMT5B, SNRPE, NACAD, TIPRL, ZNF492, DIO2, LOC100272216, SETBP1, LOC646127, ZNF675, ITCH, CNOT6L, LCOR,
TMEM14B, ESX1, MTRF1, SCML2, ERRFI1, TUT7, MAX, MTURN, RBM18, GABPB1-AS1, HNRNPA3, GFM1, ZNF326, NEMF, PXYLP1, RWDD4, NKTR, ANKRD36C, CDKAL1, C11orf65, BTNL2, S100P, RAB30, ANKRD36B, PPP4R3A,
MAP4K5, STX2, SHPRH, ZNF280D, BLZF1, PURA, ZNF529, DGCR8, PLCG1, NDNF, MLKL, TRIM61, PLGLB1, AGL, BDP1, KLK8, SORCS3, RALGPS2, RBBP6, ATRX, ZRANB2, HELZ, HNRNPA3P1, MUSK, HDX,
RNGTT, BMS1P1, DNAJC3, MRPL35, ATXN7L3B, HYPK, FAM225A, PUS3, THUMPD2, ISOC1, TMEM128, ATF2, BCL2L2, ZNF181, EXOSC9, WRN, LOC100129138, ATL2, ZNF547, ENPP3, HAUS3, RGPD1, ATAD1, KIF2A, PRDM1,
UBXN4, CREBRF, ESF1, POLH, RNF149, SNRPEP4, PCDHB14, RENBP, RHNO1, DCX, CEP57, RNMT, TOGARAM1, SRSF7, GUSBP11, FNDC3A, BLID, MAPK8, ZNF248, PCDHA9, DNAJC24, NBEAL1, CEP295, BCOR, ATG4C,
HIVEP1, ZNF733P, EIF3A, MTIF3, PPHLN1, PARP11, FAM133B, POLK, LOC100289026, PUDP, ZC3H14, TMEM87B, THSD7B, KLHL28, ZNF84, RUFY2, UPF3B, RMI1, SCML1, CHD1, ZNF281, REV1, EXOC5, CEP57L1, ZNF177,
LPAR1, ZNF224, IL21, KLHL20, POTEE, WAC, INE1, THAP6, NUP58, LTB4R2, ZNF614, RBIS, FIRRE, SFN, TRMT1L, ZNF347, PHF20L1, PDS5B, LRRC8B, SF3B6, LINC02880, ADNP2, ZNF451, OR4C16, CPLANE1,
ZNHIT6, PTK2, H2AC16, GDAP1, RSF1, ZNF235, FAM218A, FUNDC1, SCGB1D4, MRPL1, CYP3A4, RC3H2, PTPRR, ZNF292, MIF, DNMT3B, GZMB, ZNF135, ANKRD36BP2, BLOC1S6, S100A14, LINC00667, ZMPSTE24, CCDC142, CDYL,
SF1, RIPOR2, ZC3H6, UBR1, ERP44, BIRC2, RDH5, MMP7, MRPL36, STT3B, FBXL20, CACNG7, BATF2, GUSBP3, USP15, ACP1, SLC25A44, SLC22A15, C7, SDE2, DICER1, RPS7, LINC01530, ZNF195, NNT,
WHAMMP3, AKAP10, ASXL3, ACTL6A, MACF1, PAPPA, TRIM41, PLGLB2, PRDM5, ALG10, DNAJC15, SLC4A7, H2BC26, PGR, DSE, GOLGA8A, EIF5B, KLHL24, CMAHP, TPTE2P6, PCBP1-AS1, ZZZ3, ANP32BP1, ALG11, TAF5,
TTLL5, HAPSTR1, CAND1, ZNF14, MTMR4, ZNF461, H2BC9, TRMT11, SYNCRIP, OVCH2, PLD1, H2BC6, CHML, PRKDC, SUGT1P1, BICC1, ZNF416, RAB2A, ZNF594, VTI1A, PWWP2A, SEPTIN7, TRPM7, CAVIN4, MIER1,
ZNF567, RNF20, SOCS5, CRIM1, ZDHHC17, CBFB, PRKCA, TOPORS, CNTN5, RNF111, BRIX1, ELP6, NAF1, TBCK, LOC643438, GTF2IP1, FAM167A, PYROXD1, MYO1H, C1QTNF7, TCEAL9, RPE, H2BC17, MOGAT1, OGFRL1,
ZNF160, ADGRE2, EPC2, ZNF564, SLAIN1, TRMT6, PNISR, ZNF273, SP8, PPP1R12A, ZNF180, EFCAB13, PLRG1, TMEM255B, MALAT1, ARGLU1, MMADHC, LOC493754, BET1, AKAP17A, TVP23C, GALR2, NUDT16, SEC61G, TCERG1,
SPAST, IFIT3, CLINT1, PIDD1, AGO3, ZNF830, MED1, ZNF433, ADAM12, CWC22, SMG1P7, NXPH2, ZNF275, EIF2B3, C20orf96, SLF2, RAET1E, RAB37, CDKL3, HBS1L, RBL1, CD70, PMS2P3, FNBP4, SCYL2,
SLMAP, TANK, LINC01521, CCDC15, CCDC187, ZBTB14, SPNS3, NCOA3, STGC3, FUBP1, LOC100132658, EPHA5, LOC646903, CCDC88A, KCTD3, H2BC10, CBX1, PTPN11, DYRK1A, H2BC7, LINC01346, SPINK5, ARL14EP, N4BP2L2, ZNF680,
BPTF, UTP3, COQ10B, XIAP, H4C5, PTPRQ, CEP192, VAMP4, ARHGEF35, TAS2R14, STRN3, STX6, MTDH, GOLGA8IP, TTC1, CEBPZ, ADAMTSL1, ZNF532, ETFDH, PLA2G12A, ZNF337, SPEM2, ZNF800, DDX17, PARG,
L3MBTL4, THAP1, ZNF222, GP1BA, KRIT1, AGPAT4-IT1, GCNA, H4C11, CDH2, ARID2, GUSBP2, TAS2R9, ERGIC2, POLR2B, PTPRCAP, SMG1, CATSPERG, APOBR, KERA, NFXL1, SLCO5A1, ATF6B, ARL5B, TCEAL8, TDG,
NOL8, NDUFB3, DGKH, HOGA1, MIR124-1HG, H2BC13, NFKBIZ, MFSD8, AIMP1, ATPSCKMT, RWDD1, SMC3, NDUFB4, CCDC144A, SECISBP2L, HMGB1P1, IL37, SUMO2, ST6GALNAC2, CCNH, ZNF302, DSC1, PGF, CRBN, TMOD3,
CDC23, ZEB1, RIPK4, UBE2Q2, PPIP5K2, HERC4, CNBP, HDIP1, DPM3, RPS6KB1, TAFAZZIN, CXCR4, FLVCR2, MT4, SLC8A1, ZNF12, RMND1, BMI1, MAP3K7, SNX29P2, CHMP1B, ABCA11P, TMF1, PHTF2, INSC,
SAP18, MIX23, PLS3, DNAJC5B, TIMM50, WASHC4, FFAR2, H4C9, H2BC14, HERC2P2, GOSR1, ZDHHC21, TGFB3, C6orf120, RBM15, MED13, ARID4B, SNRNP27, WFIKKN2, ZNF334, KIF5B, ZNF542P, PRKCI, SP140, ZBTB35,
DNASE1L1, SAMD3, ZFYVE16, ANP32B, NTN4, MRPL32, SLCO6A1, LOC100131482, ACBD3, AGTR1, UBE2Q2P1, APIP, DCUN1D1, NIP7, RBM26, RNF222, ANKRD13A, PCDHGA9, NFIB, ARID1A, CHRNA5, NPAS1, ATP5MJ, POLE3, ZNF445,
WHAMM, ZNF654, RAI14, MIB1, GUSBP1, CTPS2, C21orf91, IQCF2, PIM3, AGO1, ZNF678, MCTP2, CCAR1, RNF216P1, CCDC126, FLACC1, LSM6, KCNJ2, LOC100128979, CLSPN, ZNF253, SEPTIN7P2, RSAD1, SLFN12L, SLAMF9,
MED30, UHMK1, HGFAC, ESCO1, ZFP69B, PAGE2B, ZDHHC13, THAP2, SRSF10, THAP12, LZIC, PIEZO1, LINC00977, ANKRD20A13P, STARD6, PCDHB15, PDP2, BOD1L1, METTL25, PYGO1, FMOD, CAPN12, WDR47, ELF4, PFN2,
LINC01120, SENP6, TCL1B, PHF14, TIPARP, SRSF11, CAMK4, MBOAT2, C8orf44, ARHGAP12, TTTY14, PCMTD1, PPP6C, JARID2, ATP7B, ARHGAP29, H4C12, PANX1, RAB13, TDRP, CHD7, APPL1, AHCTF1, F5, MAMDC2,
PSMG4, ABCA9, PABPC5, CSNK2A3, FLJ25758, ARIH2OS, LOC646870, RAB21, STMP1, ST8SIA4, H4C13, LOC441454, NLN, SNHG7, NUP153, PDE4DIP, RNF168, ZNF608, TSPEAR, TRIM23, H2BC8, VEZT, HIGD2B, ZBTB10, ARRDC3,
SIRT6, COL15A1, MAPRE2, ST13P1, DCP1A, DENND1B, GARIN1B, IRF2, LGALS12, OR5D16, CUL5, MIR9-2HG, TXNDC16, PLCL1, PDE12, LOC100131294, FANCB, ANKRD34A, IGIP, MOSPD2, NOP58, ERCC6, RBM28, GTF2H3, ANP32A-IT1,
PRPF39, TMEM167B, AKAP5, ARHGAP11B, GPN3, BAZ2A, SH3RF3-AS1, LOC100132306, PARL, PMS2P10, SLC39A7, PDZK1, UBE2D3, MGC72080, ZEB2, BCLAF1, H4C8, EFCAB11, FBXW10B, NKAPL, SGO2, MCPH1, PPP4R2, ZNF565, STAT1,
SSC5D, SNX29, LINC00999, LINC00515, SLC36A4, SVEP1, CNOT6, LEMD3, ODR4, KCNG3, SNX19, CYB5B, FOXD2-AS1, IFIT5, KCNJ2-AS1, DIS3, RAB11FIP2, CCDC17, FAT3, CBLB, DDI2, ARHGAP11A, PRRC1, TMEM135, CNR1,
LRRC8D, MPLKIP, SMUG1, KRTAP19-2, FMN2, FAM177B, ANGEL2, TSC22D2, FANCM, WDR26, LRP6, ANP32A, AQP7, KIAA1586, SETD6, RPL11, MNX1-AS1, DYNLT1, SENP8, PRPF18, FAM107B, WNK4, LOC100133299, LIPT1, METAP2,
RALGAPA2, PCGF3, FAM76A, IQCF6, BFSP2, SLC45A3, BCLAF3, LPGAT1, TBX15, COMMD2, EMSY, ZNF491, XIRP2, SHOC2, PCDHGB5, FBN2, ZFP91, NKRF, ZBTB41, GOLGA8O, FAM135B, COX7B, RABGEF1, CDK14, MRPL47,
EPHX4, CCL14, FLVCR1-DT, UVSSA, PPIL3, UMAD1, TRABD2B, SCAND3, ZNF77, LSM8, SSB, PBX2, NCK2, UQCRBP1, VWA2, SSR1, METTL18, NUP50, LOC391322, CHIC1, DNAJB14, PLEKHF2, FGD4, LATS1, ZNF550,
EIF2AK2, SMARCC1, B3GAT2, PBRM1, KIF1C, COG3, CNOT2, ZFP82, STX11, SECISBP2, MTERF3, ARMCX2, VIRMA, ZCCHC2, ZNF35, KCNS3, TRMT10C, PCOTH, RBM27, PDE7A, ZNF569, MITD1, DNAJB7, PNPLA8, STH,
RPRD1B, CRTC3, TRAPPC6B, H3C1, RIPPLY2, EIF2S1, COA1, UCMA, TERF1, GRIA1, G2E3, RANBP2, NUCLEOLIN, CELF5, HNRNPU, SND1-IT1, TMEM184B, CEACAM1, RNF144B, APC, GRIP2, PTMA, PRPF38B, TAS2R1, ANP32D,
GNS, ANO1, LINC03122, PMS2P5, SIGLEC11, HAUS1, TOMM5, LAMTOR3, BTBD7, USP3, TRAPPC3L, RRN3, LINS1, LRRC1, URI1, CASR, TMEM236, UBE2W, CETN3, VPS4B, ZNF618, RPL35A, TCF12, TUG1, IL1R1,
ZNF823, BIVM, MRPS10, TP53INP2, RB1CC1, ASTE1, CLK1, ZNF518A, COASY, SUN1, ARHGAP28, ZNF682, MTRES1, ZNF431, LOC100127886, ZBTB8OSP1, MYO7B, TSR2, VAMP5, POLR3B, ZNF331, PSMD14, NDUFS5P7, ZNF252P, LOC441601,
C3orf38, TMEM97, RPL36A, ITGBL1, RP9, SLC27A6, TIGD6, DVL2, RAD23B, IKBKB, BEND3P3, ARL15, SON, SUZ12, PCDHGA2, AQR, GXYLT1, GPIHBP1, H2BC15, TTC17, PHAF1, NDUFA9, MEX3B, XYLB, EMP1,
DLD, KCNE4, RPS23, LHX3, LOC100133131, SLTM, FBXO38, SRP19, OTUD1, SERP1, OR10G8, ORC2, SCAF8, LOC100131785, BMP3, TWIST1, SAMD4A, H2BC3, MIRLET7BHG, CSNK2A1, ZNF536, SIRT5, TRAF6, DHX40, TBC1D2,
MBLAC2, RPL30, AKAP1, ZNF440, CUL4B, CDC42BPA, KDM7A, SRRM1, RPS27A, PTEN, VPS13B, NIBAN1, EPCIP-AS1, BOD1, NEK9, TMTC4, KCNJ1, DEFB124, PRPF40A, H2BC4, ACVR1, LRRC70, LOC644083, TNPO1, FABP4,
POMP, ATOSA, H3-5, APPBP2, MYCBP2, SULT1C2, FAM201B, CD28, BMS1P20, DEK, U2AF1, ALDH1A3, MAB21L1, SSBP1, PSME4, LMBRD2, CLCN3, DCP2, ATAD5, PLA2G3, DKC1, LOC653513, NUFIP1, RPL36AL, DCAF16,
WNK1, FIGNL1, RC3H1, RPS29, HMGN3-AS1, WDFY4, QTMAN, MXD1, ZNF382, SPMIP3, SYCP2, USF3, C8orf58, WDFY1, PSMA7, MBIP, FAM222B, ADGRF5P2, LUM, FLJ42393, FOXN2, RCBTB2, SOX6, RAB14, XIRP1,
CSRNP3, IZUMO4, TMEM167A, PRAC1, ITGAM, TMC1, VPS36, RHOT1, RIPK1, CYP1B1, YIF1B, KRTAP12-1, HOOK3, TMEM51-AS1, POTEJ, DLL4, MTHFD2L, F13A1, LARS1, STEAP3, ZNF605, GABPB1-IT1, H3-4, KDM3B, TXN,
MIA2, ITIH2, BLTP3B, TARP, ZXDC, MYEF2, TAS2R30, H2BC5, GLYR1, CPM, ZBTB34, LOC100288788, CHD3, DAAM2, KDM6A, ITIH4, H3C10, CD274, NME6, SLC60A2, RBM44, LRIF1, AUH, SLC25A30, CBX5,
NETO2, RPS21, CPED1, MFAP3, FUT8-AS1, ZNF140, ZNF197, DENND5B, TMEM71, CEP44, PSMA4, MBD5, RIC8B, EPN3, HMGB1P16, FBN1, CEP76, ACKR3, BFAR, ZNF512, IL12B, ZNF620, TMX3, PUM3, ZNF398,
THRAP3, MOB4, H3-3A, ZNF148, FSTL5, BAG4, ANP32AP1, TBC1D10C, VCPIP1, NUPR1, ISY1, SELE, EAPP, PTPN12, ZNF610, FKBP7, PIK3R3, RSPO3, SOCS7, CDC27, NDUFS5, FAM13C, TRAPPC2B, BTF3L4, LYVE1,
RBP7, UBE2G2, ACACA, CMTM7, ZBTB44, MPL, SMG8, ZNF75A, ZNF22-AS1, PCDHGA12, TDP2, TMEM164, MLLT10, UGT2B28, ASPN, UGT2B7, MRPS22, DCLRE1C, WNT5A, NDUFS1, ASF1A, HNRNPH3, LINC02076, TYW1B, ZNF681,
LOC100129492, RBBP4, SLC25A37, CDK11B, CSNK1A1P1, PGM5-AS1, LRRC66, HIRIP3, CD163, COL3A1, ANXA13, EXOC6B, ZMYM1, ZNF701, ANGPT2, CARD18, HEMGN, SRFBP1, TEAD1, ZNF383, SPG11, NPAT, TRMT61B, H4C14, BRINP2,
LRMDA, CCL2, KLHL41, WDFY3, METTL2A, ZUP1, YES1, ZNF624, ARSF, UGT2B10, POLR1F, ZNF704, ZNF92, APOO, POGLUT2, GLCE, TP63, CEP97, PAIP2B, FGFR1OP2, ZNF230, TBL1XR1, CFI, RPL10, VBP1,
CCNL1, GSE1, TMEM223, PHAX, SREK1, MS4A6A, LOXL2, MPPED2, B3GNT5, ZFP1, NUP205, UQCRB, BCAP29, ZNF154, SMCHD1, SMC1A, ATP5PO, LY75, SPOPL, BMP6, RTL1, MRPL15, PAPSS2, P4HA1, SLC22A5,
TOB1, VASH2, INSM2, SUPT3H, BCCIP, POGZ, PCDHB9, EYA3, USP1, TAF11, RPL23AP32, FRAT2, MIS12, CEP350, TRIM13, HSPD1, MS4A7, ITLN1, TPT1-AS1, PPFIA1, TRIM50, CCDC25, PDZD8, MAFB, TRIM39,
SMIM10, HIKESHI, OR51E1, CYP4B1, SSH2, KIAA1210, SNTB2, PHF20, SNRPA1, ZNF280A, FGFBP2, ZNF638, ATP5MC2, PSMA2, DCTN4, DNMT3A, HSD11B1, DCAF13, IGF1R, ZNF726, LTBP3, FAM171B, CAVIN2, SMAD4, GPATCH11,
DIP2B, TMEM154, KANSL1, ZNF585A, UBA6, YIPF5, SH3YL1, PPP4R3B, LOC731157, CEMIP2, PDE7B, ZNF417, DEFB1, BOD1L2, TAS2R10, DAB2, LOC441728, ZNF138, NSUN2, TSLIG3A, LINC00671, PPIG, SOS1, MTMR6, ZNF711,
LILRB5, ZNF436, FBXO42, SPTBN5, PPM1B, FHIP2A, OR8U3, AGR2, ELAVL4, FLJ30679, EIF4G2, ZNF75D, OGN, NSD3, SACM1L, NFYC-AS1, LOC283861, DERL2, CCNT1, EYA1, SLC25A46, NOXRED1, ZNF18, IFT70A, TXNL1,
SCLT1, MXRA5, PDCD5, ZNF311, TIMM21, LAPTM4A, GIT2, ZSCAN26, ACER2, CCP110, MRPL39, KRTAP4-2, COLEC12, NSL1, GAS2L3, SNRPD1, SLC26A4, TMEM260, PIGY, TATDN1, RNF14, APLP1, LAMTOR5, TXNDC17, SLC33A1,
TBCA, HCFC2, GOLPH3, ULK4, TOMM22, LINC00926, SLC35A5, RAB2B, ICE1, RUSF1, RPF2, AVPR1A, ARIH1, YAE1, GPR52
